Organism: Mus musculus
Source: miEAA, GO Annotations indirect mature

microRNAs (1):
- mmu-let-7b-5p

microRNA set: presynaptic actin cytoskeleton (GO:0099143)
